GO term: small-subunit processome
Species: Homo sapiens
Database: Gene Ontology annotations
Description: A large ribonucleoprotein complex that is an early preribosomal complex. In S. cerevisiae, it has a size of 80S and consists of the 35S pre-rRNA, early-associating ribosomal proteins most of which are part of the small ribosomal subunit, the U3 snoRNA and associated proteins.
Identifier: GO:0032040
Synonyms: small subunit processome; SSU processome
Parent terms: is a preribosome; is a nuclear protein-containing complex; part of nucleolus
Aspect: cellular component
Evidence codes: IBA biological aspect of ancestor; IDA direct assay; IEA electronic annotation; ISS sequence or structural similarity; NAS non-traceable author statement

Genes annotated directly (70):
- UTP14C (UTP14C small subunit processome component): part of, IEA; IBA
- RPS9 (ribosomal protein S9): part of, IDA PMID:34516797
- WDR46 (WD repeat domain 46): part of, IDA PMID:34516797; NAS PMID:34516797; IBA
- RPS15A (ribosomal protein S15a): part of, IDA PMID:34516797
- WDR3 (WD repeat domain 3): part of, IDA PMID:34516797; NAS PMID:34516797; IBA
- RRP9 (ribosomal RNA processing 9, U3 small nucleolar RNA binding protein): part of, IDA PMID:34516797; NAS PMID:34516797; IBA
- RPS6 (ribosomal protein S6): part of, IDA PMID:34516797
- NOC4L (nucleolar complex associated 4 homolog): part of, NAS PMID:34516797; IBA
- RPS5 (ribosomal protein S5): part of, IDA PMID:34516797
- WDR36 (WD repeat domain 36): part of, IDA PMID:34516797; NAS PMID:34516797; IEA; IBA
- IMP3 (IMP U3 small nucleolar ribonucleoprotein 3): part of, IDA PMID:34516797; NAS PMID:34516797; IBA
- NGDN (neuroguidin): part of, IDA PMID:34516797; NAS PMID:34516797; IBA
- AATF (apoptosis antagonizing transcription factor): part of, IDA PMID:34516797; NAS PMID:34516797; IBA
- RPS3A (ribosomal protein S3A): part of, IDA PMID:34516797
- RPS17 (ribosomal protein S17): part of, IDA PMID:34516797
- EMG1 (EMG1 N1-specific pseudouridine methyltransferase): part of, IDA PMID:34516797; NAS PMID:34516797; IBA
- PWP2 (PWP2 small subunit processome component): part of, IDA PMID:34516797; NAS PMID:34516797; IBA
- RPS27A (ribosomal protein S27a): part of, IDA PMID:34516797
- RPS28 (ribosomal protein S28): part of, IDA PMID:34516797
- RPS12 (ribosomal protein S12): part of, IDA PMID:34516797
- NOP58 (NOP58 ribonucleoprotein): part of, IDA PMID:34516797; NAS PMID:34516797; IEA; IBA
- UTP11 (UTP11 small subunit processome component): part of, IDA PMID:34516797; NAS PMID:34516797; IEA; IBA
- RPS27 (ribosomal protein S27): part of, IDA PMID:34516797
- DHX37 (DEAH-box helicase 37): part of, IDA PMID:34516797
- DNTTIP2 (deoxynucleotidyltransferase terminal interacting protein 2): part of, IDA PMID:34516797; NAS PMID:34516797
- RPS16 (ribosomal protein S16): part of, IDA PMID:34516797
- PRKDC (protein kinase, DNA-activated, catalytic subunit): part of, IDA PMID:32103174
- UTP18 (UTP18 small subunit processome component): part of, IDA PMID:34516797; NAS PMID:34516797; IBA
- RCL1 (RNA terminal phosphate cyclase like 1): part of, IDA PMID:34516797; NAS PMID:34516797; IBA
- NOL11 (nucleolar protein 11): part of, NAS PMID:34516797
- NAT10 (N-acetyltransferase 10): part of, IDA PMID:34516797; NAS PMID:34516797; IBA
- UTP3 (UTP3 small subunit processome component): part of, IDA PMID:34516797; NAS PMID:34516797; IBA
- FSAF1 (40S small subunit processome assembly factor 1): part of, IDA PMID:34516797; NAS PMID:34516797
- NOL6 (nucleolar protein 6): part of, IDA PMID:34516797; NAS PMID:34516797; IBA
- NOL7 (nucleolar protein 7): part of, IDA PMID:34516797
- UTP6 (UTP6 small subunit processome component): part of, IDA PMID:34516797; NAS PMID:34516797; IBA
- RRP7A (ribosomal RNA processing 7 homolog A): part of, IDA PMID:34516797; NAS PMID:34516797
- UTP14A (UTP14A small subunit processome component): part of, NAS PMID:34516797; IEA; IBA
- WDR75 (WD repeat domain 75): part of, IDA PMID:34516797; NAS PMID:34516797; IEA
- RPS13 (ribosomal protein S13): part of, IDA PMID:34516797; IBA
- RPS14 (ribosomal protein S14): part of, IDA PMID:34516797
- BMS1 (BMS1 ribosome biogenesis factor): part of, IDA PMID:34516797; NAS PMID:34516797; IBA; IEA
- NOP56 (NOP56 ribonucleoprotein): part of, IDA PMID:34516797; NAS PMID:34516797; IEA; IBA
- RPS19BP1 (ribosomal protein S19 binding protein 1): part of, IDA PMID:34516797
- PNO1 (partner of NOB1 homolog): part of, IDA PMID:34516797; NAS PMID:34516797
- RPS8 (ribosomal protein S8): part of, IDA PMID:34516797
- UTP23 (UTP23 small subunit processome component): part of, IEA; IBA
- RPS23 (ribosomal protein S23): part of, IDA PMID:34516797
- FBL (fibrillarin rRNA 2'-O-methyltransferase): part of, IDA PMID:34516797; NAS PMID:34516797; IBA
- DIMT1 (DIM1 rRNA methyltransferase and ribosome maturation factor): part of, IDA PMID:34516797
- UTP20 (UTP20 small subunit processome component): part of, IDA PMID:34516797; NAS PMID:34516797; IBA; ISS PMID:15590835
- UTP4 (UTP4 small subunit processome component): part of, IDA PMID:34516797; NAS PMID:34516797; IBA
- MPHOSPH10 (M-phase phosphoprotein 10): part of, IDA PMID:34516797; NAS PMID:34516797; IBA
- RPS11 (ribosomal protein S11): part of, IDA PMID:34516797
- RPS24 (ribosomal protein S24): part of, IDA PMID:34516797
- FCF1 (FCF1 rRNA-processing protein): part of, IDA PMID:34516797; NAS PMID:34516797; IEA; IBA
- RPS19 (ribosomal protein S19): part of, IDA PMID:34516797
- XRCC5 (X-ray repair cross complementing 5): part of, IDA PMID:32103174
- DCAF13 (DDB1 and CUL4 associated factor 13): part of, NAS PMID:34516797; IBA
- IMP4 (IMP U3 small nucleolar ribonucleoprotein 4): part of, IDA PMID:34516797; NAS PMID:34516797; IBA; IEA
- UTP15 (UTP15 small subunit processome component): part of, IDA PMID:34516797; NAS PMID:34516797
- TBL3 (transducin beta like 3): part of, IDA PMID:34516797; NAS PMID:34516797; IEA
- NOP14 (NOP14 nucleolar protein): part of, NAS PMID:34516797; IEA; ISS; IBA
- EXOSC10 (exosome component 10): part of, IDA PMID:34516797
- RPS4X (ribosomal protein S4 X-linked): part of, IDA PMID:34516797
- HEATR1 (HEAT repeat containing 1): part of, IDA PMID:34516797; NAS PMID:34516797; IBA
- SNU13 (small nuclear ribonucleoprotein 13): part of, IDA PMID:34516797; NAS PMID:34516797; IBA
- WDR43 (WD repeat domain 43): part of, IDA PMID:34516797; NAS PMID:34516797
- KRR1 (KRR1 small subunit processome component): part of, IDA PMID:34516797; NAS PMID:34516797; IBA
- RPS7 (ribosomal protein S7): part of, IDA PMID:34516797; IBA

Genes annotated directly: part of, IBA (4):
FBLL1, NOL10, PDCD11, UTP25
